Abnormal Lateral Nasal Prominence Morphology MP:0009902
Mus musculus, Enrichr library MGI Mammalian Phenotype Level 4 2024

Set type: genes associated with a phenotype
Resource: http://www.informatics.jax.org/

Genes (10):
- KIAA0586
- Tcof1 (treacle ribosome biogenesis factor 1)
- Pax6 (paired box 6)
- Sp8 (trans-acting transcription factor 8)
- Rdh10 (retinol dehydrogenase 10 (all-trans))
- Tfap2a (transcription factor AP-2, alpha)
- Nubp2 (nucleotide binding protein 2)
- Alx1 (ALX homeobox 1)
- Dlx5 (distal-less homeobox 5)
- Esrp1 (epithelial splicing regulatory protein 1)
